# interstitial cell of Cajal, large intestine

Organism: Homo sapiens
Source: Human Reference Atlas ASCT+B tables
Organ: large intestine
References: PMID:24997029; https://doi.org/10.1007/978-1-4939-0897-4_3; PMID:22421617 PMCID:PMC3362097; https://doi.org/10.1152/ajpgi.00432.2011

Gene markers (2):
- CD34 (CD34 molecule)
- KIT (KIT proto-oncogene, receptor tyrosine kinase)

Protein markers (2):
CD34, KIT

Located in: submucosa; myenteric plexus of Auerbach
